Relations of Homo sapiens MMP23B in MSigDB transcription factor motif sets, through Pathway Commons

MMP23B has its expression controlled by ARNT; GATA1; GATA6; MAX; MYC; PAX5; TEAD1.